ascorbate homeostasis
Caenorhabditis elegans, Gene Ontology annotations

Any process involved in the maintenance of an internal steady state of ascorbate at the level of a cell.

Identifier: GO:0140576
Parent terms: is a carbohydrate homeostasis
Aspect: biological process
Evidence codes: ISS sequence or structural similarity

Genes annotated directly (1):
- F55H2.5 (Putative transmembrane ascorbate-dependent reductase CYB561 homolog): involved in, ISS
